Disease: Male infertility with azoospermia or oligozoospermia due to single gene mutation
Species: Homo sapiens
Database: Orphanet rare diseases and associated genes
Description: A rare, genetic male infertility due to a sperm disorder characterized by the absence of a measurable amount of spermatozoa in the ejaculate (azoospermia), or a number of sperm in the ejaculate inferior to 15 million/mL (oligozoospermia), resulting from a mutation in a single gene known to cause azoo- or oligo-spermia. Sperm morphology may be normal.
Identifier: ORPHA:399805
Parent terms: is a Male infertility with spermatogenesis disorder due to single gene mutation

Associated genes (38):
- C14orf39 (chromosome 14 open reading frame 39): disease-causing germline mutation(s), PMID:33508233
- CATIP (ciliogenesis associated TTC17 interacting protein): disease-causing germline mutation(s), PMID:32503832
- CCDC34 (coiled-coil domain containing 34): disease-causing germline mutation(s), PMID:34348960
- CFTR (CF transmembrane conductance regulator): major susceptibility factor, PMID:22709980
- CT55 (cancer/testis antigen 55): disease-causing germline mutation(s), PMID:36481789
- DNAH10 (dynein axonemal heavy chain 10): disease-causing germline mutation(s), PMID:34237282
- DNHD1 (dynein heavy chain domain 1): disease-causing germline mutation(s), PMID:34932939
- FANCM (FA complementation group M): disease-causing germline mutation(s) (loss of function), PMID:30075111
- FBXO43 (F-box protein 43): disease-causing germline mutation(s), PMID:30878252
- GCNA (germ cell nuclear acidic peptidase): disease-causing germline mutation(s), PMID:34413498
- KLHL10 (kelch like family member 10): disease-causing germline mutation(s), PMID:17047026
- MEIOB (meiosis specific with OB-fold): disease-causing germline mutation(s), PMID:28206990
- MOV10L1 (Mov10 like RNA helicase 1): disease-causing germline mutation(s), PMID:35476666
- MSH5 (mutS homolog 5): disease-causing germline mutation(s), PMID:34755185
- NANOS1 (nanos C2HC-type zinc finger 1): disease-causing germline mutation(s), PMID:23315541
- NR5A1 (nuclear receptor subfamily 5 group A member 1): disease-causing germline mutation(s), PMID:20887963
- PDHA2 (pyruvate dehydrogenase E1 subunit alpha 2): disease-causing germline mutation(s), PMID:29581481
- PNLDC1 (PARN like ribonuclease domain containing exonuclease 1): disease-causing germline mutation(s), PMID:34347949
- RBBP7 (RB binding protein 7, chromatin remodeling factor): disease-causing germline mutation(s), PMID:35809576 PMID:37843278
- RNF212 (ring finger protein 212): disease-causing germline mutation(s), PMID:31125047
- RPL10L (ribosomal protein L10 like): disease-causing germline mutation(s) (loss of function), PMID:32111475
- SHOC1 (shortage in chiasmata 1): disease-causing germline mutation(s), PMID:32741963
- SOHLH1 (spermatogenesis and oogenesis specific basic helix-loop-helix 1): major susceptibility factor, PMID:20506135
- SPAG17 (sperm associated antigen 17): disease-causing germline mutation(s), PMID:28548327
- SPINK2 (serine peptidase inhibitor Kazal type 2): disease-causing germline mutation(s), PMID:28554943
- STAG3 (STAG3 cohesin complex component): disease-causing germline mutation(s), PMID:31125047 PMID:31682730
- SYCE1 (synaptonemal complex central element protein 1): disease-causing germline mutation(s), PMID:25899990
- SYCP3 (synaptonemal complex protein 3): candidate gene tested, (not yet assessed) PMID:14643120 PMID:16213863
- TAF4B (TATA-box binding protein associated factor 4b): disease-causing germline mutation(s), PMID:24431330
- TDRD9 (tudor domain containing 9): disease-causing germline mutation(s), PMID:28536242
- TERB1 (telomere repeat binding bouquet formation protein 1): disease-causing germline mutation(s), PMID:32741963
- TERB2 (telomere repeat binding bouquet formation protein 2): disease-causing germline mutation(s), PMID:33211200
- TEX11 (testis expressed 11): disease-causing germline mutation(s) (loss of function), PMID:25970010
- TEX14 (testis expressed 14, intercellular bridge forming factor): disease-causing germline mutation(s), PMID:29790874
- TEX15 (testis expressed 15, meiosis and synapsis associated): disease-causing germline mutation(s), PMID:29048736
- XRCC2 (X-ray repair cross complementing 2): disease-causing germline mutation(s), PMID:30042186
- ZMYND15 (zinc finger MYND-type containing 15): disease-causing germline mutation(s), PMID:24431330
- ZSWIM7 (zinc finger SWIM-type containing 7): disease-causing germline mutation(s), PMID:32719396 PMID:33713115
